epigenetic regulation of gene expression
Dictyostelium discoideum, Gene Ontology annotations

A process that modulates the frequency, rate or extent of gene expression through chromatin remodeling either by modifying higher order chromatin fiber structure, nucleosomal histones, or cytosine methylation of DNA. Once established, this regulation may be maintained over many cell divisions. It can also be heritable in the absence of the instigating signal.

Identifier: GO:0040029
Synonyms: regulation of gene expression, epigenetic
Parent terms: is a chromatin remodeling; is a regulation of gene expression
Child terms with annotated genes: negative regulation of gene expression, epigenetic (29); positive regulation of gene expression, epigenetic (5)
Aspect: biological process
Evidence codes: IBA biological aspect of ancestor; IC inferred by curator; IDA direct assay; IEA electronic annotation; IMP mutant phenotype

Genes annotated directly (7):
- DDB_G0268132 (SET domain-containing protein): involved in, IDA PMID:20188556
- DDB_G0272054 (DUF1325 family protein): involved in, IC PMID:33721015
- dnmA (DNA -methyltransferase): involved in, IMP PMID:16400165
- H3a (histone H3): involved in, IDA PMID:22600736; IEA
- H3b (histone H3): involved in, IDA PMID:22600736; IEA
- H3c (histone H3): involved in, IDA PMID:22600736; IEA
- set1 (SET domain-containing protein): involved in, IMP (part of aggregation involved in sorocarp development; has input carA-1; has input acaA; has input DDB_G0276097; has input DDB_G0276219) PMID:16469305; IDA PMID:20188556

Genes annotated directly: involved in, IBA (5):
DDB_G0293118, DDB_G0279267, DDB_G0280195, DDB_G0268158, DDB_G0270338

Further genes annotated to more specific terms (33):
DDB_G0267556, DDB_G0268024, DDB_G0268224, DDB_G0271052, DDB_G0271754, DDB_G0273237, DDB_G0273673, DDB_G0274269, DDB_G0274483, DDB_G0275159, DDB_G0278761, DDB_G0278945, DDB_G0281521, DDB_G0283719, DDB_G0284153, DDB_G0285205, DDB_G0292960, DDB_G0293294, DDB_G0294595, dotA, H2Av1, H2Av2, H2Av3, H2AX, H2AZ,
hcpA, hcpB, hcpC, isw, sir2A, sir2C, sir2D, wdr5
